# Ritscher-Schinzel syndrome

Organism: Mus musculus
Source: Alliance of Genome Resources disease annotations
Evidence codes: IEA electronic annotation; TAS traceable author statement

A syndrome characterized by craniofacial (prominent occiputal and forehead, hypertelorism, ocular coloboma, cleft palate), cerebellar (Dandy-Walker malformation, cerebellar vermis hypoplasia) and cardiac (tetralogy of Fallot, atrial and ventricular septal defects) anomalies.

Associated genes (2):
- Dpysl5 (dihydropyrimidinase-like 5): implicated via orthology, IEA based on DPYSL5 (Hsa)
- Vps35l (VPS35 endosomal protein sorting factor like): implicated, TAS (Vps35l<em3Shis>) PMID:40601774 | implicated via orthology, IEA based on VPS35L (Hsa)

Further genes annotated to more specific terms (2):
- Ccdc22 (coiled-coil domain containing 22)
- Washc5 (WASH complex subunit 5)

Identifier: DOID:0060565
Synonyms: 3C syndrome; CCC dysplasia; craniocerebellocardiac dysplasia; Dandy-Walker-like malformation with atrioventricular septal defect; RTSC
Parent terms: is a monogenic disease; is a atrial heart septal defect; is a Dandy-Walker syndrome; is a Multiple Abnormalities; is a Craniofacial Abnormalities
Child terms with annotated genes: Ritscher-Schinzel syndrome 1 (1); Ritscher-Schinzel syndrome 2 (1)
